Organism: Macaca mulatta
Source: Gene Ontology annotations
Aspect: biological process
Evidence codes: IEA electronic annotation

Genes annotated directly (1):
- NPHP3 (nephrocystin 3): involved in, IEA

GO term: convergent extension involved in gastrulation
The morphogenetic process in which an epithelium narrows along one axis and lengthens in a perpendicular axis usually resulting in the formation of the three primary germ layers, ectoderm, mesoderm and endoderm.
Identifier: GO:0060027
Parent terms: is a embryonic morphogenesis; is a convergent extension; part of gastrulation
